Organism: Mus musculus
Source: Enrichr library MGI Mammalian Phenotype 2017
Set type: genes associated with a phenotype

Genes (24):
Ap4e1, Atp2a2, Atp6v0a4, Bhlhe22, Cacna1b, Cacna1e, Clcn1, Ehmt1, Flt1, Grid2, Islr2, Ndufs4, Ngfr, Nos2, Nr2e1, Pah, Pcdh9, Pink1, Plcb2, Serpine2, Sox2, Tenm3, Trpv4, Vegfb

Gene set: MP:0002067 abnormal sensory capabilities/reflexes/nociception
